# hepatoerythropoietic porphyria

Organism: Drosophila melanogaster
Source: Alliance of Genome Resources disease annotations
Evidence codes: IEA electronic annotation

An autosomal recessive cutaneous porphyria that is due to a deficiency of UROPORPHYRINOGEN DECARBOXYLASE in both the LIVER and the BONE MARROW. Similar to PORPHYRIA CUTANEA TARDA, this disorder is caused by defects in the fifth enzyme in the 8-enzyme biosynthetic pathway of HEME, but is a homozygous enzyme deficiency with less than 10% of the normal enzyme activity. Cutaneous lesions are severe and mutilating.

Associated genes (1):
- Urod (Uroporphyrinogen decarboxylase): implicated via orthology, IEA based on urod (Dre)

Identifier: DOID:5230
Synonyms: erythrohepatic porphyria; erythrohepatic porphyrias; hepatoerythropoietic porphyrias
Parent terms: is a acute porphyria; is a Hepatic Porphyrias
